microRNA set: WDR60
Species: Homo sapiens
Database: miEAA, NPInter mature

microRNAs (19):
hsa-miR-1251-5p, hsa-miR-510-5p, hsa-miR-221-3p, hsa-miR-22-3p, hsa-miR-145-3p, hsa-miR-222-3p, hsa-miR-4328, hsa-miR-490-3p, hsa-miR-432-3p, hsa-miR-505-3p, hsa-miR-1287-5p, hsa-miR-892b, hsa-miR-4257, hsa-miR-138-2-3p, hsa-miR-501-3p, hsa-miR-512-3p, hsa-miR-324-3p, hsa-miR-548l, hsa-miR-764
